# hsa-miR-4728-3p

Organism: Homo sapiens
Source: Harmonizome dataset TargetScan Predicted Nonconserved microRNA Targets
Set type: microRNA
Association: target gene-microRNA associations predicted using nonconserved miRNA seed sequences
Measurement: association by computational motif search

Genes (360):
ZFP82, TCAF1, FGFR2, KRTAP7-1, HEPACAM2, DCTN4, INSYN2B, UBE3B, KLHL2, CLEC2D, PIN4, LZTFL1, MCHR2, ERCC3, TFPI, ADPRM, HSDL1, BTAF1, ADAM10, CNOT4, THAP10, RAB6A, RAB6C, GUCY1B1, PRKACB,
FAM149B1, INPP4B, ARMH4, DCSTAMP, ZSWIM7, TXLNB, RABL2B, RABL2A, MYO1B, TLR1, KMT5B, GALC, POFUT1, ZPLD1, HOPX, PRDM5, MAPK1, SPRED1, WNK3, TGFBR2, SCRN3, TMEM67, DDHD1, FKBP5, CPT1A,
EFCAB5, TRIM68, KIF11, TAOK1, AP1S2, AMPD3, CD38, SLC26A8, SPINK2, ZC3H14, SMCHD1, CDC40, DPYD, TNFAIP1, MAGEE2, KYAT3, CREG2, UGT2B4, DCK, DOCK8, GPR155, KAT2B, C14orf93, RSAD2, ZNF665,
UBXN2B, SMCO3, KCNIP4, EMC4, PRR23C, CCDC89, ZNHIT6, ZNF569, CERT1, DENND1A, PARP3, PTP4A1, ANKRD36B, SLC4A5, MMADHC, SEL1L, CIDEB, DACT2, ADAMTS3, INHBA, KIF14, SS18L1, EIF2B1, RALGPS1, CTSE,
TFB1M, MTUS1, KCNJ16, MCMDC2, ZNF41, PSMB9, RABEP1, CNTLN, ELK4, ZFP69, RPS6KA5, ENTPD3, ARMC2, CUL2, CANT1, PLAT, RFT1, ZNF528, LINGO2, ELF1, DCAF13, ZNF705D, SNRNP25, TMEM106B, EXO1,
TMEM216, CST9L, BIRC3, OCA2, RPAP3, ZNF267, NUDT12, ZSCAN32, GNAL, HOMEZ, CAMSAP1, NARS1, EPB41L4B, RNLS, TMEM60, SSR1, COL19A1, SMC5, HAO1, PDE1A, ZNF829, GAB3, SAMD8, LMOD2, NAT2,
FAM124A, OPALIN, FAM8A1, ACTBL2, KIF2C, ACP1, ZNF781, MFAP3, VWA3B, CTTNBP2NL, ZKSCAN8, MRPL45, TGM4, AGBL3, ZNF860, PRLHR, LRIF1, ZFX, RTKN2, GRM5, ATP13A3, RBSN, DTD2, TRIM25, GDE1,
SLC71A2, HPS1, NGDN, PPEF1, TPRKB, FOXE1, CAB39, TMEM38B, RNFT1, BDP1, TRMT5, RTL4, TRIM6, MIB1, HMGN4, CFAP95, CST9, PTPRZ1, ENDOU, ZNF879, DPT, RGS16, MYO16, SNRPA1, ZNF691,
GRAMD2B, TRIM45, KIAA1586, PIGS, HADH, ADGRE2, SLC11A2, FAAP20, ARMS2, MS4A3, GLCCI1, ARHGAP32, RABGEF1, CHML, API5, SPG7, EIF5A2, KANSL3, STAT3, ARL13B, DHFR2, SECISBP2, ANO5, TBCC, ADAMTS18,
NID1, FHIT, ZNF519, TRAM1, SEMA4D, CCDC170, EPB41L4A, EED, CLLU1, ZNF623, RARRES1, KMT2C, G3BP1, ZNF184, SLC1A1, ZNF501, B3GNT5, ZNF98, COL14A1, ZNF655, NOS3, COL4A4, ZNF780A, DRAM2, NDUFAF6,
STK32B, PRR23B, HSD17B12, STK26, EP400, PIBF1, LOC100130357, FAM161A, SPINT2, SLC12A6, CEP170, RHOJ, KIAA0753, COL9A1, CLDN8, ING1, KICS2, LRRFIP1, COL1A2, ZNF175, SIM1, TMSB15B, FAM3C, CCN4, RFK,
OSMR, ARHGAP31, ZCCHC4, SAP30L, GDI2, TMEM183BP, FOXN3, CYLD, FMO3, L3MBTL3, F3, HSPA9, HMMR, STAT1, EIF4E, HTATIP2, ANKRD17, SRP19, MALT1, TESMIN, RSPH4A, FHIP1A, MTRNR2L1, SMC4, EXOC5,
RPRD1A, VEZT, SYBU, TRPC1, GOLGA8A, PPM1D, LOC100533997, PGRMC2, ARLN, USP46, BCL10, IQCH, CDIN1, SLC25A21, SLC2A13, HMGN3, CCDC144NL, MATN3, PIGH, ACBD3, UPF3B, TLL1, USH2A, BTLA, MAGEA5P,
LIMCH1, PEX12, LRP11, IFT70A, HDX, HINT3, ACTRT1, AKAP1, ENAM, SACM1L, CLRN3, NOC2L, USO1, TOPBP1, WFIKKN2, UBE2D1, ZNF75D, ANAPC7, ADNP2, AGGF1, ELOVL6, ERAP1, SLFN11, SANBR, RFESD,
OTULINL, PID1, MBTPS2, TMEM217, INSIG1, IKZF3, SETD6, TMEM87A, ZNF43, IFT22

Link: http://www.targetscan.org/cgi-bin/targetscan/vert_70/targetscan.cgi?mirg=hsa-miR-4728-3p
